Flavodoxin
Homo sapiens, Harmonizome dataset InterPro Predicted Protein Domain Annotations

Link: https://www.ebi.ac.uk/interpro/entry/IPR001094
Set type: protein domain
Association: protein-protein domain associations by sequence similarity to domain signatures
Measurement: association by computational motif search

Genes (8):
- MTRR (5-methyltetrahydrofolate-homocysteine methyltransferase reductase)
- NDOR1 (NADPH dependent diflavin oxidoreductase 1)
- NOS1 (nitric oxide synthase 1)
- NOS2 (nitric oxide synthase 2)
- NOS3 (nitric oxide synthase 3)
- POR (cytochrome p450 oxidoreductase)
- TYW1 (tRNA-yW synthesizing protein 1 homolog)
- TYW1B (tRNA-yW synthesizing protein 1 homolog B)
